# long-chain fatty acyl-CoA hydrolase activity

Organism: Drosophila melanogaster
Source: Gene Ontology annotations
Aspect: molecular function
Evidence codes: IBA biological aspect of ancestor; IEA electronic annotation; ISS sequence or structural similarity

Catalysis of the reaction: a long-chain fatty acyl-CoA + H2O = a long-chain fatty acid + CoA + H+. A long-chain fatty acid has an aliphatic tail containing 13 to 22 carbons.

Genes annotated directly (3):
- Abcd3 (ATP binding cassette subfamily D member 3): enables, IEA
- iPLA2-VIA (calcium-independent phospholipase A2 VIA): enables, ISS; IBA
- Ppt2 (Palmitoyl-protein Thioesterase 2): enables, IEA

Identifier: GO:0052816
Parent terms: is a fatty acyl-CoA hydrolase activity
